Disease: pulmonary venoocclusive disease 2
Species: Mus musculus
Database: Alliance of Genome Resources disease annotations
Description: A pulmonary venoocclusive disease that has material basis in homozygous or compound heterozygous mutation in the EIF2AK4 gene on chromosome 15q15 and that is characterized histologically by widespread fibrous intimal proliferation of septal veins and preseptal venules, and is frequently associated with pulmonary capillary dilatation and proliferation.
Identifier: DOID:0081269
Synonyms: EIF2AK4-RELATED CONDITION; EIF2AK4-RELATED DISORDERS; Familial Pulmonary Capillary Hemangiomatosis; Pulmonary Venoocclusive Disease 2, Autosomal Recessive; PVOD2
Parent terms: is a autosomal recessive disease; is a capillary hemangioma; is a pulmonary venoocclusive disease; is a Lung Neoplasms
Evidence codes: IEA electronic annotation

Associated genes (1):
- Eif2ak4 (eukaryotic translation initiation factor 2 alpha kinase 4): implicated via orthology, IEA based on EIF2AK4 (Hsa)
